Gene list: peptide catabolic process (GO:0043171)
Species: Caenorhabditis elegans
Database: WormEnrichr library Coexpression Predicted GO Biological Process 2018
Set type: genes predicted for the term from their co-expression with genes already linked to it

Genes (200):
aat-6 abce-1 abt-1 abt-5 acdh-8 acl-13 agef-1 alg-3 alg-4 alp-1 aman-3 amt-4 anp-1 ant-1.3 ant-1.4 atad-3 B0207.7 B0218.5 B0524.2 bas-1 bckd-1B C02G6.2 C05C12.1 C06A8.6 C08F8.6
C09D4.3 C10G11.8 C14A4.13 C14C10.1 C14H10.3 C18H7.4 C25A8.5 C27A7.5 C27D6.11 C27D8.1 C28A5.6 C34B2.3 C35E7.10 C49C8.1 C50F4.10 C55B7.10 C55C3.4 catp-4 catp-7 cbs-2 clp-3 clp-6 copa-1 copb-1 copb-2
copg-1 cpb-2 csq-1 ctsa-2 ctsa-3.1 dhcr-24 dhhc-12 dig-1 dpy-31 ears-1 ech-5 eelo-2 epg-3 epg-5 F22B3.8 F23C8.8 F25F2.1 F26A1.3 F26E4.5 F33D11.7 F35C11.3 F36H12.9 F37A4.5 F38A1.8 F38E1.3
F41G3.5 F56F4.3 F57B9.8 F59A3.8 F59A6.4 fer-1 frk-1 gbf-1 gcn-1 gcp-2.1 gcy-12 gcy-28 glna-1 glo-4 gly-5 gon-1 gskl-2 gsp-3 gsp-4 H05L14.1 haf-4 haf-9 hecw-1 him-4 hpo-29
hsp-60 itr-1 K06H7.8 K07A3.3 K09B11.5 K11C4.1 kcc-1 kin-21 kin-24 kin-26 kin-5 lev-11 M7.7 mans-2 mca-2 mctp-1 men-1 msp-77 ncr-2 nhx-2 nhx-8 nkb-2 nuo-5 oatr-1 pad-1
pat-2 pck-3 pcp-2 pcp-3 pept-1 pgp-3 prdh-1 R10D12.10 R11E3.1 R13H9.6 rhr-1 rnh-1.1 rpn-6.2 sec-23 slc-17.5 snf-10 snf-2 snf-5 snf-9 spe-10 spe-15 spe-21 spe-4 spe-41 spe-55
spe-8 spg-7 spl-1 T05A7.6 T05F1.8 T06C10.3 T11F8.4 T15B12.2 T19D12.5 T21G5.1 T25B9.4 T25B9.5 tag-191 tag-314 tag-344 tank-1 trpp-8 ttbk-2.1 ttbk-2.2 ttbk-8.1 ttbk-8.2 tufm-1 uggt-2 unc-22 unc-52
unc-68 uso-1 vha-12 vha-5 W02B12.12 W03G9.5 W06F12.3 wars-1 wht-4 wht-5 wht-6 wht-8 Y116A8C.24 Y16B4A.2 Y38H8A.4 Y41D4A.4 Y43C5B.2 Y52D5A.2 Y69E1A.3 Y92H12A.2 ZC581.2 ZC581.7 ZK354.6 ZK507.3 ZK622.1
